Set: PRRC2B
Species: Homo sapiens
Database: Enrichr library BioPlex 2017
Set type: proteins that physically interact with the named protein or belong to its complex
Resource: http://bioplex.hms.harvard.edu/

Genes (11):
CLEC11A, KLHL15, JPH4, EIF3L, NAGK, EIF3H, EIF3F, SCRN2, EIF3I, EIF3E, PLOD1
